# detection of mechanical stimulus involved in sensory perception of sound

Organism: Macaca mulatta
Source: Gene Ontology annotations
Aspect: biological process
Evidence codes: IBA biological aspect of ancestor; IEA electronic annotation; ISS sequence or structural similarity

The series of events involved in the perception of sound vibration in which the vibration is received and converted into a molecular signal.

Genes annotated directly (5):
- CHRNA10 (cholinergic receptor nicotinic alpha 10 subunit): involved in, IBA
- HPN (hepsin): involved in, ISS
- TMC1 (transmembrane channel like 1): involved in, IBA
- PTPRQ (protein tyrosine phosphatase receptor type Q): involved in, IBA
- TMC2 (transmembrane channel like 2): involved in, IBA; IEA

Genes annotated directly: involved in, IEA (4):
- KIT (KIT proto-oncogene, receptor tyrosine kinase)
- COL11A1 (collagen type XI alpha 1 chain)
- WHRN (whirlin)
- KCNQ1 (potassium voltage-gated channel subfamily Q member 1)

Identifier: GO:0050910
Synonyms: detection of sound; hearing, sensory transduction of sound; perception of sound, detection of mechanical stimulus; perception of sound, sensory detection of mechanical stimulus; perception of sound, sensory transduction of mechanical stimulus; sensory detection of mechanical stimulus during perception of sound
Parent terms: is a nervous system process; is a detection of mechanical stimulus involved in sensory perception; part of sensory perception of sound
